Organism: Xenopus tropicalis
Source: Alliance of Genome Resources disease annotations
Evidence codes: IEA electronic annotation

Associated genes (4):
- col2a1 (collagen, type II, alpha 1): implicated via orthology, IEA based on COL2A1 (Hsa), Col2a1 (Mmu)
- hapln1 (hyaluronan and proteoglycan link protein 1): implicated via orthology, IEA based on Hapln1 (Mmu)
- rpl10 (ribosomal protein L10): implicated via orthology, IEA based on RPL10 (Sce)
- trappc2 (trafficking protein particle complex subunit 2): implicated via orthology, IEA based on TRS20 (Sce)

Disease: spondyloepiphyseal dysplasia congenita
A spondyloepiphyseal dysplasia characterized by disproportionate short stature (short trunk), abnormal epiphyses, and flattened vertebral bodies that has material basis in heterozygous mutation in the COL2A1 gene on chromosome 12q13.11.
Identifier: DOID:14789
Synonyms: SEDC; SED congenita; SED, congenital type; Spondyloepiphyseal dysplasia, congenital type; SPONDYLOEPIPHYSEAL DYSPLASIA TARDA, X-LINKED; SEDT
Parent terms: is a autosomal dominant disease; is a spondyloepiphyseal dysplasia
